# short-term synaptic potentiation (GO:1990926)

Organism: Rattus norvegicus
Source: miEAA, GO Annotations indirect mature

microRNAs (2):
rno-miR-128-3p rno-miR-146a-5p
